Organism: Mus musculus
Source: miEAA, miRTarBase mature

microRNAs (6):
- mmu-miR-144-3p
- mmu-miR-124-3p
- mmu-miR-3967
- mmu-miR-101a-3p
- mmu-miR-5121
- mmu-miR-101b-3p

microRNA set: Cdc42ep3
